Organism: Homo sapiens
Source: Enrichr library Azimuth 2023
Set type: marker genes of a cell type
Resource: https://azimuth.hubmapconsortium.org/

Genes (9):
AZGP1 BIK CRYM HES6 IRAG2 KHDRBS1 KIT RASSF6 ZNF428

Set: Lung V2 (HLCA)-ann Level 4-Tuft
